Organism: Homo sapiens
Source: Harmonizome dataset Pathway Commons Protein-Protein Interactions
Set type: interacting protein
Association: protein-protein associations from low-throughput or high-throughput protein-protein interaction data
Measurement: association by data aggregation

Genes (698):
ABI1, ABR, ACAP2, ACOT11, ACOT7, ACSF2, ACTN4, ADAM10, ADRM1, AGK, AHNAK, AIDA, AKT1S1, ANAPC7, ANKFY1, ANKRD11, ANXA1, ANXA11, ANXA2, ANXA3, ANXA4, ANXA5, ANXA6, ANXA7, ANXA9,
AP1G1, AP1M2, AP1S1, AP2A1, AP2A2, AP2B1, AP2M1, AP3B1, AP3D1, AP3M1, AP3S1, APPL2, ARAF, ARAP1, ARAP3, ARCN1, ARF1, ARF4, ARF6, ARFGEF1, ARFGEF2, ARFRP1, ARHGAP1, ARHGAP17, ARHGAP18,
ARHGAP35, ARHGAP8, ARHGEF1, ARHGEF10L, ARHGEF2, ARHGEF26, ARL1, ARL15, ARL2, ARL5A, ARL6IP1, ARL8A, ARL8B, ASAH1, ASPSCR1, ASS1, ATG3, ATG5, ATG7, ATM, ATP6V0C, ATP6V0D1, ATP6V1A, ATP6V1B2, ATP6V1C1,
ATP6V1C2, ATP6V1D, ATP6V1E1, ATP6V1G1, ATP6V1H, ATR, BAIAP2, BAZ1A, BAZ1B, BCAP29, BCAP31, BCCIP, BET1, BIN1, BLOC1S1, BLOC1S2, BLOC1S4, BLOC1S5, BLOC1S6, BNIP1, CAB39, CACYBP, CADPS2, CALM1, CALR,
CANX, CASK, CCDC50, CCND1, CDC23, CDC42, CDC42BPB, CDC42BPG, CDC42SE2, CDC5L, CDIPT, CDK1, CDK11A, CDK4, CDK5, CENPV, CFL1, CHD3, CHD4, CHEK1, CHMP1A, CHMP1B, CHMP2A, CHMP5, CHMP6,
CHP1, CIB1, CISD2, CKAP5, CLASP2, CLCN7, CLN5, CLPB, CLTA, CLTC, CNN2, CNPY3, COG3, COG4, COG5, COMMD3, COPB1, COPB2, COPE, COPG1, COPZ1, CPLX1, CPNE1, CPNE3, CSNK1A1,
CSNK1D, CSNK2A2, CTNNB1, CTNND1, CTSA, CUX1, DCTN2, DCTN3, DGKK, DGKQ, DIAPH1, DIDO1, DLD, DNM1L, DNM2, DNMBP, DOCK1, DOCK5, DOCK6, DOP1B, DPP3, DST, DTNBP1, DUSP3, DYNC1H1,
DYNC1I2, DYNC1LI1, DYNC1LI2, DYNLL1, DYNLRB1, ECSIT, EGFR, EHD1, EHD4, EIF2B1, EIF2B2, EIF2B3, EIF2B4, EIF2B5, EIF2D, EIF6, ELMO3, EPB41L2, EPB41L5, EPHA2, EPHB2, EPS8, EPS8L2, EPS8L3, ERBB3,
ERBIN, ERGIC1, ERGIC2, ERGIC3, ERLIN1, ERLIN2, EXOC1, EXOC2, EXOC3, EXOC4, EXOC5, EXOC6, EXOC7, EXOC8, EXPH5, FERMT1, FGD3, FGD4, FIG4, FLII, FLNB, FLNC, FLOT1, FNBP1L, FRMPD3,
GAA, GADD45GIP1, GALC, GAPVD1, GBA1, GBF1, GDI2, GIGYF2, GLYR1, GM2A, GNA11, GNAI1, GNAI2, GNAI3, GNAQ, GNAS, GNB1, GOLGA7, GOLIM4, GOLPH3, GOLPH3L, GOLT1B, GOPC, GOSR1, GOSR2,
GPRC5A, GRB2, GRIPAP1, GRTP1, GSK3B, GTPBP1, HAUS1, HAUS3, HAX1, HCFC1, HGS, HIP1, HIP1R, HLA-B, HLA-C, HOOK1, HOOK2, HSPA1B, HSPA9, HTT, ILK, ILKAP, IPCEF1, IPO5, IQGAP1,
IQGAP2, IQGAP3, IRF9, IST1, ITPK1, JAK1, KHDRBS1, KIF11, KIF1A, KIF20B, KIF2A, KIF4A, KIF5B, KIFC1, KLC1, KLC2, KLC4, KNTC1, LAMP1, LAMP2, LAMTOR3, LANCL1, LEMD3, LGMN, LGR5,
LIN7C, LMO7, LRBA, LRCH4, LRP10, LSG1, LYN, MAD2L1, MAP1S, MAP2K2, MAP2K3, MAP2K4, MAPK1, MAPK13, MAPK14, MAPK3, MAPK7, MAPK8, MAPK8IP3, MAPKAPK2, MAPKAPK3, MAPRE1, MARK2, MCM2, MED4,
MOB1B, MON2, MOSPD2, MTOR, MVB12A, MVP, MYH9, MYO6, MYO7B, MYOF, NAAA, NAGLU, NAPA, NAPG, NCAPG, NCSTN, NEDD1, NEK6, NEK9, NEU1, NF1, NF2, NHLRC2, NIBAN2, NKIRAS2,
NRAS, NRBP1, NSF, NSMCE3, NUDC, NUP50, OSBP, OSBPL10, OSBPL11, OSBPL3, OSBPL8, OXSR1, PACSIN2, PCTP, PCYOX1, PDCD4, PDCD6, PDCD6IP, PDS5A, PDS5B, PDZD8, PGAM5, PHB1, PHB2, PHLDA2,
PHLDA3, PICK1, PIK3C2B, PIK3R1, PIK3R4, PIN1, PITPNA, PITPNB, PITPNM1, PKN2, PLA2G4A, PLA2G4B, PLEC, PLEK2, PLEKHA1, PLEKHA2, PLEKHA5, PLEKHA7, PLEKHF2, PLEKHG3, PLEKHH1, PLIN3, PLS1, PMF1, PPM1A,
PPM1B, PPP1CA, PPP1CB, PPP1R2, PPP1R7, PPP1R9B, PPP2CA, PPP2R1B, PPP2R2A, PPP4R3A, PPP5C, PPT1, PRAF2, PRKAA1, PRKAB1, PRKAG1, PRKAR2A, PRKCD, PRKDC, PSAP, PSEN1, PTK2, PTK2B, PTP4A1, PTP4A2,
PTPN1, PTPN6, PTPN9, RAB10, RAB11B, RAB13, RAB14, RAB17, RAB18, RAB19, RAB1A, RAB1B, RAB20, RAB21, RAB23, RAB25, RAB2A, RAB33B, RAB35, RAB3GAP1, RAB3GAP2, RAB43, RAB5A, RAB5B, RAB5C,
RAB6A, RAB7A, RAB8A, RAB9A, RABAC1, RABEP1, RABL2A, RABL3, RABL6, RAC1, RACGAP1, RACK1, RALA, RALB, RAN, RANBP1, RANBP17, RANGAP1, RAP1A, RAP1GDS1, RAP2B, RAPGEF4, RASL11A, RB1, RBX1,
REPS1, RHEB, RHOA, RHOF, RHOG, RHOT1, RHOT2, RIC8A, RIF1, RIMS1, RIN1, RINT1, RMND1, ROCK1, RPS6KA1, RPS6KA3, RPS6KA4, RPS6KA5, RRAS, RRAS2, RSF1, RSU1, RTN3, RUFY1, SACM1L,
SAR1A, SCAMP1, SCAMP2, SCAMP3, SCAMP4, SCARB2, SCFD1, SCFD2, SCP2, SCYL1, SDF4, SEC22B, SEC23A, SEC31A, SEC61A1, SEC61B, SEC61G, SEL1L, SELENBP1, SEPTIN10, SEPTIN11, SEPTIN14, SEPTIN2, SEPTIN7, SEPTIN8,
SEPTIN9, SFT2D2, SFT2D3, SGK3, SH2D3A, SH3BP1, SH3GL2, SH3GLB1, SH3GLB2, SHB, SHD, SIGMAR1, SKP1, SLC25A33, SLC30A9, SMAD2, SMAD4, SMC1A, SMC2, SMC3, SMC4, SNAP23, SNAP29, SNAPIN, SNF8,
SNPH, SNTB2, SNX1, SNX12, SNX13, SNX14, SNX15, SNX17, SNX2, SNX27, SNX3, SNX4, SNX5, SNX6, SNX7, SNX8, SNX9, SPC25, SPECC1L, SPTBN1, STAG1, STAM, STAMBPL1, STARD10, STARD5,
STARD7, STAT1, STAT3, STAT5A, STAT5B, STAT6, STEAP3, STK38, STK39, STOML2, STX12, STX16, STX17, STX18, STX3, STX4, STX5, STX7, STXBP2, STXBP3, SWAP70, SYK, SYNE2, SYNJ2BP, TAGLN2,
TAOK1, TAOK3, TAP1, TAP2, TBC1D1, TBC1D10B, TBC1D15, TBC1D17, TBC1D4, TBC1D9B, TEC, TELO2, TFRC, TGFBRAP1, TJP1, TJP2, TLN1, TLN2, TM9SF1, TMED1, TMED10, TNK1, TOM1, TP53BP2, TPX2,
TRAPPC3, TRAPPC4, TRAPPC5, TRIM24, TRIM28, TRRAP, TSC1, TSG101, TTC19, TTI1, TUBGCP2, TXLNA, TXLNG, UCHL3, UHRF1, ULK3, UNC93B1, URGCP, USE1, USH1C, USO1, USP8, USP9X, VAC14, VAMP3,
VAMP7, VAMP8, VAPA, VAPB, VASP, VAV2, VIPAS39, VPS11, VPS16, VPS18, VPS25, VPS26A, VPS28, VPS29, VPS33A, VPS33B, VPS35, VPS36, VPS37B, VPS39, VPS45, VPS4A, VPS4B, VPS51, VPS52,
VRK1, VTA1, VTI1A, WASF2, WASH2P, WASHC2A, WASHC4, WASHC5, WASL, WDFY1, WDFY3, WLS, XPO4, XPO7, XPOT, YIF1A, YKT6, YWHAE, ZFPL1, ZFYVE1, ZW10, ZWILCH, ZWINT

Gene list: TNFAIP8
tumor necrosis factor, alpha-induced protein 8.  (NCBI Entrez Gene Database, 25816)
Link: http://www.ncbi.nlm.nih.gov/gene/25816
